spindle elongation
Saccharomyces cerevisiae S288C, Gene Ontology annotations

The cell cycle process in which the distance is lengthened between poles of the spindle.

Identifier: GO:0051231
Parent terms: is a microtubule-based process; is a cell cycle process; part of spindle organization; part of nuclear chromosome segregation
Child terms with annotated genes: mitotic spindle elongation (15)
Aspect: biological process
Evidence codes: IBA biological aspect of ancestor; IMP mutant phenotype

Genes annotated directly (3):
- CIN8 (kinesin motor protein CIN8): involved in, IBA
- KIP1 (Kip1p): involved in, IBA
- MIH1 (putative tyrosine protein phosphatase MIH1): acts upstream of or within, IMP PMID:30072442

Further genes annotated to more specific terms (13):
ASE1 BIK1 BIR1 CBF2 CIK1 KAR3 NUD1 SHE1 SPC110 TUB2 TVP38 UBC9 YHS7
